Transcription factor: tin-RA
Species: Drosophila melanogaster
Database: TFLink, small- and large-scale evidence

Targets (38):
Asator Boot CenG1A CG12194 CG14965 CG2993 CG30051-RC CG8320 Chro CIA30 Dpit47 DUBAI Dus2 eIF2Bbeta EMC6 Fbxl4 Gprk2 Hr96 Hsp83 l(1)G0320 MFS10 mRpS23 ORF1 Pex11 PNPase
RasGAP1 RpL30 RpS28b Rtnl1 Rtnl1-RD sgll Ssl1 tank Tina-1 Tmem18 Top1 Ugalt ush
